THG1L (Homo sapiens): relations recorded in MSigDB transcription factor motif sets

THG1L has its expression controlled by AR; ELK1; GABPA; GABPB2; PCBP1.